# sox10

Organism: Homo sapiens
Source: Harmonizome dataset GeneRIF Biological Term Annotations
Set type: biological term
Association: gene-biological term associations from literature-supported statements describing functions of genes
Measurement: association by literature curation

SRY (sex determining region Y)-box 10. This gene encodes a member of the SOX (SRY-related HMG-box) family of transcription factors involved in the regulation of embryonic development and in the determination of the cell fate. The encoded protein may act as a transcriptional activator after forming a protein complex with other proteins. This protein acts as a nucleocytoplasmic shuttle protein and is important for neural crest and peripheral nervous system development. Mutations in this gene are associated with Waardenburg-Shah and Waardenburg-Hirschsprung disease. [provided by RefSeq, Jul 2008] (NCBI Entrez Gene Database, 6663)

Genes (27):
EPAS1 PAX3 TCF7L2 NMI VWA5A DHH SNAI2 SOX10 SF3B1 GNAQ SMARCA4 EDN3 ASCL1 NKX2-2 NES NF2 EDNRB MITF SHH TFAP2A MIA GJB1 CTNNB1 POMC POU3F2
SOX9 PMP22
